Organism: Homo sapiens
Source: Probes & Drugs

Targets (5):
- CCNB1 (cyclin B1): biochemical pActivity 5.0
- CCND1 (cyclin D1): biochemical pActivity 7.7
- CDK1 (cyclin dependent kinase 1): biochemical pActivity 5.0
- CDK2 (cyclin dependent kinase 2): biochemical pActivity 6.16
- CDK4 (cyclin dependent kinase 4): biochemical pActivity 7.7

Compound: PD081745
